# GO0035115 embryonic forelimb morphogenesis

Organism: Mus musculus
Source: miEAA, miRWalk GO mature

microRNAs (15):
- mmu-miR-137-3p
- mmu-let-7b-5p
- mmu-miR-758-3p
- mmu-let-7a-5p
- mmu-miR-15a-5p
- mmu-miR-324-3p
- mmu-miR-17-5p
- mmu-miR-200a-3p
- mmu-miR-425-5p
- mmu-miR-126a-3p
- mmu-miR-340-5p
- mmu-miR-153-3p
- mmu-miR-145a-5p
- mmu-miR-9-5p
- mmu-miR-363-3p
